# intracellularly gated calcium channel activity

Organism: Homo sapiens
Source: Gene Ontology annotations
Aspect: molecular function
Evidence codes: IBA biological aspect of ancestor; IDA direct assay; IEA electronic annotation; IMP mutant phenotype; ISS sequence or structural similarity; TAS traceable author statement

Enables the transmembrane transfer of a calcium ion by a channel that opens when a specific intracellular ligand has been bound by the channel complex or one of its constituent parts.

Genes annotated directly (9):
- RYR2 (ryanodine receptor 2): enables, IDA PMID:17921453; ISS; IEA
- ITPR3 (inositol 1,4,5-trisphosphate receptor type 3): enables, IMP PMID:39560673; TAS; ISS; IEA
- TRPV1 (transient receptor potential cation channel subfamily V member 1): enables, ISS
- RYR1 (ryanodine receptor 1): enables, TAS PMID:9030597
- TRPA1 (transient receptor potential cation channel subfamily A member 1): enables, IDA PMID:20547126; IMP PMID:25855297; IBA
- RYR3 (ryanodine receptor 3): enables, IMP PMID:9395096; IEA
- ITPR2 (inositol 1,4,5-trisphosphate receptor type 2): enables, IEA
- ITPR1 (inositol 1,4,5-trisphosphate receptor type 1): enables, ISS; IEA
- TRPM2 (transient receptor potential cation channel subfamily M member 2): enables, IMP PMID:27068538

Further genes annotated to more specific terms (7):
BNIP1 MCOLN1 MCOLN2 MCOLN3 PKD2 TPCN1 TPCN2

Identifier: GO:0015278
Synonyms: calcium-release channel activity
Parent terms: is a intracellularly ligand-gated monoatomic ion channel activity; is a ligand-gated calcium channel activity
Child terms with annotated genes: inositol 1,4,5-trisphosphate-gated calcium channel activity (3); calcium-induced calcium release activity (5); NAADP-sensitive calcium-release channel activity (5)
